INTS5
Homo sapiens, Enrichr library BioPlex 2017

Set type: proteins that physically interact with the named protein or belong to its complex
Resource: http://bioplex.hms.harvard.edu/

Genes (14):
- CHRM4 (cholinergic receptor muscarinic 4)
- HLA-B (major histocompatibility complex, class I, B)
- CLU (clusterin)
- PCDHA12 (protocadherin alpha 12)
- CD79B (CD79b molecule)
- GLMP (glycosylated lysosomal membrane protein)
- TGOLN2 (trans-golgi network protein 2)
- LAMP3 (lysosome associated membrane protein 3)
- TOMM22 (translocase of outer mitochondrial membrane 22)
- BSG (basigin (Ok blood group))
- TMEM171 (transmembrane protein 171)
- NPY2R (neuropeptide Y receptor Y2)
- CD70 (CD70 molecule)
- TNF (tumor necrosis factor)
